GOCC_AP_1_ADAPTOR_COMPLEX
Mus musculus, MSigDB 2026.2.Mm, GO cellular component

AP-1 adaptor complex

Exact source: GO:0030121

Members (13):
- Aftph (aftiphilin)
- Ap1b1 (adaptor protein complex AP-1, beta 1 subunit)
- Ap1g1 (adaptor protein complex AP-1, gamma 1 subunit)
- Ap1g2 (adaptor protein complex AP-1, gamma 2 subunit)
- Ap1m1 (adaptor-related protein complex AP-1, mu subunit 1)
- Ap1m2 (adaptor protein complex AP-1, mu 2 subunit)
- Ap1s1 (adaptor protein complex AP-1, sigma 1)
- Ap1s2 (adaptor-related protein complex 1, sigma 2 subunit)
- Ap1s3 (adaptor-related protein complex AP-1, sigma 3)
- Ap2b1 (adaptor-related protein complex 2, beta 1 subunit)
- Clba1 (clathrin binding box of aftiphilin containing 1)
- Oca2 (oculocutaneous albinism II)
- Slc18a3 (solute carrier family 18 (vesicular monoamine), member 3)
